Organism: Rattus norvegicus
Source: miEAA, GO Annotations indirect mature

microRNAs (6):
- rno-miR-132-3p
- rno-miR-133a-3p
- rno-miR-133b-3p
- rno-miR-139-5p
- rno-miR-26b-5p
- rno-miR-30c-5p

microRNA set: calcium ion transmembrane import into cytosol (GO:0097553)
